Organism: Mus musculus
Source: DIANA-TarBase v9

Targets supported by HITS-CLIP (3):
- Ak2 (adenylate kinase 2)
- Mdfic (MyoD family inhibitor domain containing)
- Nup50 (nucleoporin 50)

microRNA: mmu-miR-672-3p
